Organism: Mus musculus
Source: Alliance of Genome Resources curated wild-type expression
Aspect: anatomical structure

Genes expressed here (41):
- Trp63 (transformation related protein 63): (TS23, immunohistochemistry) PMID:21438071
- Jag2 (jagged 2): (TS26, RNA in situ) PMID:31631837; (TS22, RNA in situ) PMID:31631837
- Zeb1 (zinc finger E-box binding homeobox 1): (TS19, knock-in reporter) PMID:16598713
- Amer1 (APC membrane recruitment 1): (TS22, RNA in situ) PMID:20503382
- Jag1 (jagged 1): (TS23, RNA in situ) PMID:31631837
- Gpx3 (glutathione peroxidase 3): (TS22, RNA in situ) PMID:21948268; (TS21, RNA in situ) PMID:21948268
- Dll4 (delta like canonical Notch ligand 4): (TS21, RNA in situ) PMID:31631837; (TS22, RNA in situ) PMID:31631837
- Bpifa1 (BPI fold containing family A, member 1): (TS28, RNA in situ) PMID:11396972; (TS27, RNA in situ) PMID:11396972
- Shh (sonic hedgehog signaling molecule): (TS19, RNA in situ) PMID:7589793
- Cdkn1c (cyclin dependent kinase inhibitor 1C): (TS21, immunohistochemistry) PMID:11677056; (TS19, immunohistochemistry) PMID:11677056
- Sftpc (surfactant associated protein C): (TS18, immunohistochemistry) PMID:8813084
- Epcam (epithelial cell adhesion molecule): (TS23, RNA in situ) PMID:21267068
- Popdc1 (popeye domain cAMP effector 1): (TS22, immunohistochemistry) PMID:16538658
- Foxa2 (forkhead box A2): (TS18, immunohistochemistry) PMID:8813084; (TS25, immunohistochemistry) PMID:8813084; 6 more
- Nr2f2 (nuclear receptor subfamily 2, group F, member 2): (TS22, RNA in situ) PMID:10862743
- Dll1 (delta like canonical Notch ligand 1): (TS22, RNA in situ) PMID:31631837; (TS21, RNA in situ) PMID:31631837
- Gtf2ird1 (general transcription factor II I repeat domain-containing 1): (TS17, immunohistochemistry) PMID:12971990
- Vasn (vasorin): (TS22, knock-in reporter) PMID:22426063
- Aldh1a3 (aldehyde dehydrogenase family 1, subfamily A3): (TS22, RNA in situ) PMID:11744377; (TS20, RNA in situ) PMID:11744377
- Scgb3a2 (secretoglobin, family 3A, member 2): (TS24, RNA in situ) PMID:12406855
- Bmp4 (bone morphogenetic protein 4): (TS19, RNA in situ) PMID:7589793
- Nkx2-1 (NK2 homeobox 1): (TS25, immunohistochemistry) PMID:8813084; (TS20, immunohistochemistry) PMID:8813084; 4 more
- Ascl1 (achaete-scute family bHLH transcription factor 1): (TS21, RNA in situ) PMID:31631837
- Vangl2 (VANGL planar cell polarity 2): (TS19, immunohistochemistry) PMID:16962386
- Bmp7 (bone morphogenetic protein 7): (TS19, RNA in situ) PMID:8674409
- Cdh1 (cadherin 1): (TS22, immunohistochemistry) PMID:16538658; (TS23, immunohistochemistry) PMID:10706142
- Foxn4 (forkhead box N4): (TS26, immunohistochemistry) PMID:21438071; (TS24, knock-in reporter) PMID:21438071; 3 more
- Tnfrsf19 (tumor necrosis factor receptor superfamily, member 19): (TS23, RNA in situ) PMID:21267068
- Trim37 (tripartite motif-containing 37): (TS19, RNA in situ) PMID:11578880; (TS22, RNA in situ) PMID:11578880
- Prkd3 (protein kinase D3): (TS19, immunohistochemistry) PMID:18439271
- Irx1 (Iroquois homeobox 1): (TS16, RNA in situ) PMID:11472847
- Sftpb (surfactant associated protein B): (TS18, immunohistochemistry) PMID:8813084
- Hoxa9 (homeobox A9): (TS19, RNA in situ) PMID:22711520; (TS21, RNA in situ) PMID:22711520
- Scgb3a1 (secretoglobin, family 3A, member 1): (TS25, RNA in situ) PMID:12175512
- Lclat1 (lysocardiolipin acyltransferase 1): (TS19, RNA in situ) PMID:20503378; (TS22, RNA in situ) PMID:20503378; 1 more
- Alcam (activated leukocyte cell adhesion molecule): (TS20, RNA in situ) PMID:10906467
- Nkx2-9 (NK2 homeobox 9): (TS27, knock-in reporter) PMID:17079460
- Map3k7 (mitogen-activated protein kinase kinase kinase 7): (TS18, immunohistochemistry) PMID:12711537
- Scgb1a1 (secretoglobin, family 1A, member 1): (TS28, immunohistochemistry) PMID:21438071; (TS25, immunohistochemistry) PMID:8813084
- Cftr (CF transmembrane conductance regulator): (TS28, immunohistochemistry) PMID:21438071
- Fbn2 (fibrillin 2): (TS17, RNA in situ) PMID:7744963

Structure: main bronchus epithelium
Identifier: EMAPA:16851
Parent terms: is a bronchus epithelium; is a respiratory tract epithelium; part of main bronchus
